ZNF224 (zinc finger protein 224)
Homo sapiens, ChEA3 tissue library, pancreas

Content: genes co-expressed with the factor in samples of this tissue

Co-expressed genes (300):
N4BP2L2, SCAND2P, ZNF37BP, CLK3, ZNF814, NRDE2, ZNF611, ZSCAN30, GABPB2, CFLAR, EFHC1, SZT2, NOPCHAP1, RPAP2, INTU, FBXO15, ODF2L, HEMK1, INPP5B, PEAK1, FAM227A, MYLK3, KIAA1328, ADAM32, ZNF383,
ZNF471, ZNF506, TMEM182, ALPK1, TMEM212, ZNF785, HERC2P9, USHBP1, FAM228B, CCDC122, MIPOL1, NADSYN1, USP8, CROCCP3, GOLGA2P5, ZNF83, KPNA5, ZNF605, ASTN2, TBC1D8B, FCRL5, ADAMTSL3, ZNF37A, ASB3, ZNF233,
RASEF, HINFP, LRIG2, CYP3A5, FRK, GK5, CCDC169, MROH7, SPN, SFT2D2, GTF2IRD2, SLFN12L, TRIM73, ZNF765, L3MBTL1, BCAS3, TRIM52, PIGL, CCDC180, RBM5, NBPF9, ZNF713, ZNF841, EFCAB6, IFT172,
POLR2J2, NSUN5P1, NIBAN3, CATSPERG, SULT1B1, ZNF234, ZNF891, CHST12, EPB41L4A, ZNF26, IGHVII-30-43, ZNF440, HTN1, ZNF793, SLC26A8, ZNF621, FAM221A, CROCCP2, BORCS8, ING5, ANKS3, ASPA, WASH6P, C5AR2, ZNF347,
ZNF529, AKAP9, LDHAL6CP, RPS6KA5, SPTLC3, TMEM45A, ZNF766, CA5A, TBC1D32, SLC35E3, ZC3H12D, POLR2J3, ZNF587, ZNF385C, SLC9A4, IL12RB1, STARD9, RSRP1, ELMOD3, BLOC1S6, EPPIN, CCDC30, RP11-848G14.5, UBAP1L, SPDYE10,
ZNF445, CATSPER2, CICP27, CCDC57, RP3-449O17.1, NEIL1, ENOSF1, AL354822.1, ZNF556, CLUHP3, DNASE1, SMG1P7, CFAP74, RP1-76C18.1, CFAP69, CCDC90B, CLEC2D, FCAR, FSIP2, ZNF169, P2RX7, ZNF419, TRMT9B, SIGLEC10, ZNF101,
AP002962.1, ZBTB8A, RNASE10, ZNF70, ZBTB8B, SYNE2, CSPG4P12, WDR97, PDE4C, C4orf36, USP33, RDH16, YIPF4, CH17-472G23.4, BAZ2B, RILPL1, ZNF791, MRNIP, CFAP97D1, TCEANC2, ZNF8, C2orf92, CYSLTR1, BTBD19, GTF2IP20,
AP000347.2, ZNF665, TMEM266, GYG2P1, ZNF154, MTRFR, ZNF283, LINC02210, GATAD1, TRIM22, PEX26, SLC2A11, RP11-307A17.2, FBXW12, LRRC57, GGA1, AP4S1, CCDC144BP, ORAI2, CAPN3, ALOX12P2, TSLIG3C, DIS3L2, SEPTIN7P2, MAB21L3,
TPRXL, RAD51D, MORC4, RP11-124L9.2, ADGRD2, PUS7L, HIF3A, ZNF426, ACOT11, PRSS40A, DIP2A, WDPCP, GFOD2, PGBD2, CTD-3088G3.8, OPA3, CCDC171, PLEKHA5, HELB, CCDC66, LUC7L, NKTR, PABIR3, C2orf81, SPEF2,
DNAH17, LMBR1L, CCL16, SLC25A16, HLA-DQA1, CHFR, SLC27A1, FTO, CASP16P, SAG, TRPV3, ACACB, RP11-749H20.3, TSPAN10, CTC-281F24.3, CDKL5, RP11-252A24.2, NANOG, POTEC, AC017081.1, AC017081.3, C3orf62, AC004813.1, ATP9B, STRC,
ZNF7, ZNF829, LAT, STAG3L2, HLA-V, SLC13A4, ANKZF1, ZNF875, ZNF439, GUSBP2, NPHP3, OPHN1, AGO3, ANKRD36B, PPP5D1P, GOLGB1, DRAXIN, FBXL2, SCART1, DNAH1, MST1, TIGD1, ECHDC2, ZNF432, ARHGAP22,
PGPEP1, SFXN5, PARP15, GSTM2, BRWD1, NMNAT1, GBP4, CCDC146, ZNF789, CCDC159, RDH13, GSDMB, SHPRH, POLR1HASP, CLN5, DZANK1, TANGO2, ORC4, PDE6A, AC073065.3, ACSF3, MZF1, WDR73, GRM6, GTF2IRD2B
